fuchs
Homo sapiens, Harmonizome dataset GeneRIF Biological Term Annotations

Set type: biological term
Association: gene-biological term associations from literature-supported statements describing functions of genes
Measurement: association by literature curation

Genes (23):
- MT-ND3 (mitochondrially encoded NADH dehydrogenase 3)
- ICAM1 (intercellular adhesion molecule 1)
- ZEB1 (zinc finger E-box binding homeobox 1)
- IL23R (interleukin 23 receptor)
- TP53 (tumor protein p53)
- TF (transferrin)
- TGFBI (transforming growth factor beta induced)
- PARK7 (Parkinsonism associated deglycase)
- BIRC5 (baculoviral IAP repeat containing 5)
- PITX2 (paired like homeodomain 2)
- TNFAIP3 (TNF alpha induced protein 3)
- VSX1 (visual system homeobox 1)
- TCF4 (transcription factor 4)
- NFE2L2 (NFE2 like bZIP transcription factor 2)
- ETS1 (ETS proto-oncogene 1, transcription factor)
- RAD51 (RAD51 recombinase)
- MIR146A (microRNA 146a)
- SLC4A11 (solute carrier family 4 member 11)
- COL8A2 (collagen type VIII alpha 2 chain)
- COL8A1 (collagen type VIII alpha 1 chain)
- CLU (clusterin)
- NEWENTRY
- CTLA4 (cytotoxic T-lymphocyte associated protein 4)
